Organism: Homo sapiens
Source: miEAA, miRTarBase mature

microRNAs (5):
- hsa-miR-124-3p
- hsa-miR-125b-5p
- hsa-miR-484
- hsa-miR-506-3p
- hsa-miR-659-3p

microRNA set: SPHK1
